# combined oxidative phosphorylation deficiency 53

Organism: Rattus norvegicus
Source: Alliance of Genome Resources disease annotations
Evidence codes: IEA electronic annotation

A combined oxidative phosphorylation deficiency characterized by congenital-to-infantile onset, hypomyelination, microcephaly, liver dysfunction, and recurrent autoinflammation that has material basis in homozygous mutation in the C2ORF69 gene on chromosome 2q33.

Associated genes (1):
- C9h2orf69 (similar to human chromosome 2 open reading frame 69): implicated via orthology, IEA based on C2orf69 (Hsa)

Identifier: DOID:0070426
Synonyms: COXPD53; Elbracht-Isikay syndrome; global developmental delay, progressive microcephaly, structural brain abnormalities, and autoinflammation
Parent terms: is a autosomal recessive disease; is a combined oxidative phosphorylation deficiency
